Organism: Rattus norvegicus
Source: Rat Genome Database disease ontology annotations
Evidence codes: ISO sequence orthology; ISS sequence or structural similarity

Genes annotated directly (4):
- Camkmt (calmodulin-lysine N-methyltransferase): ISO from CTD PMID:26247364; ISS from MouseDO
- Ppm1b (protein phosphatase, Mg2+/Mn2+ dependent, 1B): ISO from CTD PMID:26247364
- Prepl (prolyl endopeptidase-like): ISO from CTD PMID:26247364
- Slc3a1 (solute carrier family 3 member 1): ISO from CTD PMID:26247364

Disease: hypotonia-cystinuria syndrome
A syndrome that has material basis in homozygous deletion on chromosome 2p21 that disrupts the SLC3A1 and PREPL genes. The deletion ranges in size from 23.8 to 75.5 kb. Itis characterized_by neonatal and infantile hypotonia and failure to thrive, cystinuria type 1 and nephrolithiasis, growth retardation due to growth hormone deficiency, and minor facial dysmorphism.
Identifier: DOID:0060858
Synonyms: cystinuria with mitochondrial disease
Parent terms: is a chromosomal deletion syndrome; is a intellectual disability; is a mitochondrial metabolism disease; is a Muscle Hypotonia; is a Craniofacial Abnormalities; is a cystinuria
